# 1-phosphatidylinositol-4-phosphate 5-kinase activity

Organism: Canis lupus familiaris
Source: Gene Ontology annotations
Aspect: molecular function
Evidence codes: IBA biological aspect of ancestor; IEA electronic annotation

Catalysis of the reaction: a 1-phosphatidyl-1D-myo-inositol 4-phosphate + ATP = a 1-phosphatidyl-1D-myo-inositol 4,5-bisphosphate + ADP + H+.

Genes annotated directly (3):
- PIP5K1A (phosphatidylinositol-4-phosphate 5-kinase type 1 alpha): enables, IBA; IEA
- PIP5K1B (phosphatidylinositol-4-phosphate 5-kinase type 1 beta): enables, IBA; IEA
- PIP5KL1 (phosphatidylinositol-4-phosphate 5-kinase like 1): enables, IBA; IEA

Genes annotated directly: enables, IEA (5):
- PIP4K2B (phosphatidylinositol-5-phosphate 4-kinase type 2 beta)
- PIKFYVE (phosphoinositide kinase, FYVE-type zinc finger containing)
- PIP5K1C (phosphatidylinositol-4-phosphate 5-kinase type 1 gamma)
- PIP4K2C (phosphatidylinositol-5-phosphate 4-kinase type 2 gamma)
- PIP4K2A (phosphatidylinositol-5-phosphate 4-kinase type 2 alpha)

Identifier: GO:0016308
Synonyms: PIP5K
Parent terms: is a phosphatidylinositol kinase activity
